stac3
Danio rerio, FishEnrichr library GO Biological Process 2018

Set type: genes annotated to a Gene Ontology biological process

Genes (12):
tardbp col6a1 myf6 desma dnajb6b tardbpa lamc1 dnajb6a pleca pxna myf5 qkia
